corpus callosum agenesis-abnormal genitalia syndrome
Xenopus tropicalis, Alliance of Genome Resources disease annotations

A syndrome characterized by agenesis of the corpus callosum, severe intellectual disability, seizures, and spasticity with males showing a severe phenotype and females showing a mild or non-affected phenotype that has material basis in mutation in ARX on chromosome Xp21.3.

Identifier: DOID:0112151
Synonyms: ACC-abnormal genitalia syndrome; ACC with abnormal genitalia; agenesis of corpus callosum with abnormal genitalia; corpus callosum agenesis with abnormal genitalia; microcephaly-corpus callosum agenesis-abnormal genitalia syndrome; Proud-Levine-Carpenter syndrome
Parent terms: is a X-linked monogenic disease; is a intellectual disability; is a syndrome; is a Urogenital Abnormalities; is a Agenesis of Corpus Callosum
Evidence codes: IEA electronic annotation

Associated genes (1):
- arx (aristaless related homeobox): implicated via orthology, IEA based on ARX (Hsa)
